Organism: Homo sapiens
Source: Probes & Drugs

Targets (8):
- ALDH1A1 (aldehyde dehydrogenase 1 family member A1): biochemical pActivity 5.55
- GAA (alpha glucosidase): biochemical pActivity 4.65
- HIF1A (hypoxia inducible factor 1 subunit alpha): biochemical pActivity 5.0
- KDM4E (lysine demethylase 4E): biochemical pActivity 4.55
- MAPT (microtubule associated protein tau): biochemical pActivity 5.4
- NPC1 (NPC intracellular cholesterol transporter 1): biochemical pActivity 7.05
- RAB9A (RAB9A, member RAS oncogene family): biochemical pActivity 7.05
- RORC (RAR related orphan receptor C): biochemical pActivity 5.03

Compound: PD231175
